Transcription factor: TFDP1 (transcription factor Dp-1)
Species: Homo sapiens
Database: ChEA3 tissue library, all tissues
Content: genes co-expressed with the factor in samples of this tissue

Co-expressed genes (300):
LMNB2, MCM2, HDGF, INCENP, SSRP1, PRPF19, EIF3B, KHSRP, PTBP1, U2AF2, KIFC1, EIF4G1, HNRNPUL1, MYBL2, LMNB1, YBX1, E2F1, MCM4, HNRNPL, LRRC59, NCAPD2, ATAD3A, TCF19, ALYREF, EIF5A,
PES1, HNRNPAB, GANAB, FOXM1, WDR5, NCAPD3, ARHGAP11A, TRIM28, TAF15, IRAK1, UBTF, MKI67, POLD1, SENP3, MCM7, PRC1, CARM1, NCAPG2, VARS1, GCN1, KPNB1, DHX37, PPP6R1, MYBBP1A, RCC1,
TCF3, PRPF8, RAD23B, RACGAP1, NOP14, SLC7A1, CAD, HNRNPA3, PA2G4, RCC2, EIF4H, MTA2, SLC1A5, CLUH, SZRD1, ETF1, NUP205, NUP210, NUP153, ILF3, TPX2, UBE2S, NSUN2, PKM, TOPBP1,
ICMT, UPF1, AHCY, XPO7, ATAD2, SMPD4, HIRA, GATAD2A, RAVER1, MAZ, TYMS, DAZAP1, NELFB, MCM5, PRRC2A, RANGAP1, PSMD3, SRRT, HDAC1, NOP9, SERBP1, PRKDC, THOP1, C1QBP, CEP55,
BLTP2, ESPL1, ABCB10, STIP1, LONP1, NACC1, H2AX, CDCA5, AK2, EIF2AK1, FAM120A, LARP1, FEN1, HCFC1, TFRC, HASPIN, NSD2, PPM1G, EEF2, PABPC4, HNRNPUL2-BSCL2, POLE, CNOT1, UBE3C, IPO7,
IPO5, SHCBP1, DHFR, HNRNPUL2, ANP32B, CDC20, PARP1, PPP1R14B, FANCI, NUP188, SMC4, MCM3, TOMM40, ZDHHC5, HNRNPD, TRAP1, DDX54, SRSF1, TACC3, CCAR2, CPOX, TTLL12, PHF19, ZNF598, FKBP4,
HNRNPM, CDC25A, CALR, DHX9, PKMYT1, NOC2L, CCNA2, TRAF7, SEC61A1, SMC1A, FUS, RFWD3, RPL7A, ATXN2L, RRM2, NAA50, PCNA, HNRNPF, HNRNPU, ANKRD52, LRPPRC, MTA1, SMG5, PPP5C, CCT7,
SMARCD2, SRM, CHAF1A, POM121, CDKN2C, ACTN4, KDM5C, SPAG5, CCDC86, ENTR1, RPS6KA4, CPSF7, HSPA9, TMPO, CHERP, PRPS1, CCT3, PHB2, SYNCRIP, DDX21, APH1A, SUPT6H, PPIA, UBA2, EIF3C,
IPO4, DDB1, BSG, RAB35, AHSP, NOLC1, SPTA1, SF3A1, RANBP1, ZMYND19, PTPA, TSPO2, RRS1, SF3B3, CLPTM1L, RPL8, NME2, PRKCSH, TOP1, DIAPH1, TK1, SAPCD2, FBL, SNRPB, SART1,
XPOT, KLF16, SRSF2, TRIM10, KMT5A, ANLN, RNF40, QSOX2, BAG6, SNRPA, PTPN11, USP5, DCAF15, MLEC, TSSK5P, SNRNP200, PLK1, SLC4A2, RRP1B, SND1, HNRNPK, E2F4, ZFP91, RPS2P5, MTHFD1,
ANK1, SLBP, SPINDOC, SHMT2, UBQLN4, HSPD1, NPM3, PSMD2, CDK2, MOGS, EIF3A, KIF2C, PRMT1, UBE2M, PIEZO1, AFG3L2, IQGAP3, HEATR1, AKT1, FUBP3, DDX11, RPL12, NCAPH, E2F8, TKT,
NCLN, IARS2, MRPL12, ZNF367, PSME3, HDLBP, JPT2, SMARCD1, PPAN, VCP, TUBB4B, NAT10, ANP32A, RPS17, NEMP1, SF3A2, LIG1, SF1, YKT6, RUMY4, CNOT3, PDCD11, GSPT1, POFUT1, CENPB
